# MYT1 (myelin transcription factor 1)

Organism: Homo sapiens
Source: ChEA3 tissue library, breast
Content: genes co-expressed with the factor in samples of this tissue

Co-expressed genes (300):
TMEM151A, VN2R9P, OPN5, PHB2P1, RP11-135M8__A.1, RP4-735N21.1, MMD2, RP11-529A4.9, RP11-448G4.2, PANK2, RP11-166J5.1, OR5AQ1P, AC007115.3, RP11-313I2.7, RP11-398A8.1, PPATP2, AC004840.8, RP11-62L10.1, RP11-333E13.4, WT1, RP11-863N1.4, AC006427.2, RP4-738P15.4, RP11-15D14.1, ZNF646P1,
SUMO2P4, GU182353.1, EIF4EBP2P1, RP11-371E8.2, ROBO2P1, SS18L2P2, LL22NC03-30E12.10, KB-1410C5.1, TMA16P2, RBBP4P3, CTB-60E11.11, AC073387.2, C1QTNF4, RP11-69I13.1, KBTBD13, OR5BR1P, AC093063.2, RP11-529P9.1, CTB-23I7.1, CEACAM18, XXBAC-BCX105G6.11, OR7E43P, RP11-1365D11.1, RP11-267C16.2, RP3-495O10.1,
FAM170B, KRT18P12, RP11-68L18.2, IGLV3-4, CTSL3P, RPL23AP44, DNM1P38, HSD3BP3, RP11-49P4.7, MTHFD2P3, RP11-63K6.5, RRM2P4, RP11-317F20.2, HMGB3P17, PLA2G4E, CXCL1P1, RP11-322L17.1, ATP5MFP3, MOB2, CYCSP12, GRIFIN, RP11-358N4.6, AC006994.3, RP11-485C11.1, LL22NC03-30E12.11,
TMCO2, KRT8P21, MTND5P4, GS1-115M3.4, RP11-454K7.2, SIRT2, MAST3, RP11-305A4.5, NUP58P1, EIF4EBP2P2, OR3A5P, XXBAC-BPG637J10.3, RPL17P49, AP000859.4, GRXCR2, PPP1R26P2, IL36RN, RP11-63E16.1, NOS1AP, LLNLF-18A12.1, BMP8A, UMODL1, OR3A4P, NKX2-1, RP11-831F12.3,
RP11-759A9.2, RP11-210L7.1, OR13C1P, RSPH6A, RP11-451F20.1, ELF4, RPL35AP22, ATE1OSP, RBISP1, RP11-708L7.7, RETNLB, SLC22A6, RP11-588D3.1, VWCE, DRAXINP1, OR11H12, RP1-95L4.2, RASA4CP, RPL7P41, CRPP1, TAS2R63P, RP11-397J20.1, ERICH6B, RP11-279O22.1, RPL18AP2,
AKAP4, UBTFL10, SPMIP2, RP11-432M8.11, RP11-323C15.1, CTD-2375G15.1, RP11-14I17.1, RP1-169P22.2, GNRH2, RP11-666A1.4, COMMD4, RP1-276J11.2, RP11-475I24.7, OSCP1, NXNP1, SLC22A16, RP11-44K6.5, CCL27, CTD-3020H12.3, RPL5P5, GLB1L3, KCNB1, VN1R33P, MTCO2P25, PIGCP2,
PRAMEF20, RP11-294C11.9, ZNF519P1, CBLL2, NRIP2, OR4Q1P, ST13P20, ATP6V0CP2, TBC1D28, IL38, HDAC1P1, WBP1LP1, FNTAP2, HCG4, TAS2R15P, PKD2L1, HNRNPA1P18, SLC6A6P1, RP11-359P18.6, SOHLH1, RP11-310K10.1, FTH1P24, NPSR1, RP3-497J21.1, RBPJL,
RP11-169K17.2, WRAP73, RP11-690C23.4, PRAMEF33, RP11-351E7.2, HSPD1P8, RPL23AP2, OR11J2P, AC138472.4, MTND5P7, RP5-1106E3.1, TMEM61, OR4N3P, CTD-2014B16.1, FXYD4, NF1P11, RP11-366M4.8, RPSAP39, RPSAP68, SNRPGP20, KCNK9, DNAH10OS, PRR34, OR8F1P, RP11-432M24.4,
IGHVIII-5-2, HMGB1P28, HSPD1P1, RP1-253B10.2, FAM180B, ETDB, ZP1, RP11-151G12.2, CLN8, BSNDP1, CT45A2, RP11-609L3.2, RP11-706O15.8, AKR1C8, RP11-63A23.2, ZNF859P, RP11-131M6.1, LAG3, RP11-220H4.2, RP11-359P18.7, FBXO24, RBM28, SLC39A12, SPATA31D5P, RP11-448N11.2,
CYP4F44P, OTOP2, NLRP8, B3GAT1, KRT73, NDUFB5P1, RP11-65B23.5, RP11-74K11.1, DNAJC19P4, ITFG2, RP11-395E19.4, CCDC172, RP11-778D9.9, RP11-350E12.4, TMIGD3, ZNF431, BMP6P1, RP11-403P14.1, CALCP, MTATP6P30, XXYAC-YM21GA2.1, COX18, ST13P19, PSD, MTCYBP5,
RP11-1023L17.2, RP11-290I21.2, RP11-386G11.11, FAM197Y2, LETMD1, PRSS48, EDDM3DP, LINS1, AC008132.14, SLC35F1, AC010492.5, SV2A, FAM197Y6, TEKTL1, NUTF2P5, RP11-54J7.2, MTND2P13, CT45A8, KRT18P17, VWA5B1, NRG4, RPL23AP85, RP11-344N17.9, HYCC2, PGAM1P6,
GGT4P, RP1-191J18.65, RP11-89K18.1, ZGRF1, BSNDP2, RP11-1109M24.7, CCDC152, OR13C4, KRT36, CTD-2119L1.1, WDR86, HSP90AB3P, RP11-603B24.1, FAM156A, AMBN, SIPA1, OR4F7P, RP1-138B7.4, RP11-804M7.1, ZNF877P, RP11-496I2.7, HMGN1P17, SLC2A11, KLC3, RPS11P1
